Organism: Caenorhabditis elegans
Source: Alliance of Genome Resources disease annotations
Evidence codes: IEA electronic annotation

Associated genes (1):
- soc-1 (Multisubstrate adapter protein soc-1): implicated via orthology, IEA based on GAB1 (Hsa)

Disease: autosomal recessive nonsyndromic deafness 26
An autosomal recessive nonsyndromic deafness that has material basis in homozygous mutation in the GAB1 gene on chromosome 4q31.
Identifier: DOID:0110484
Synonyms: autosomal recessive deafness 26; AUTOSOMAL RECESSIVE NONSYNDROMIC HEARING LOSS 26; DFNB26
Parent terms: is a autosomal recessive nonsyndromic deafness
